# ADNP2 (ADNP homeobox 2)

Organism: Homo sapiens
Source: ChEA3 tissue library, innate immunity
Content: genes co-expressed with the factor in samples of this tissue

Co-expressed genes (299):
CREBBP SCAF8 BRPF3 USP36 KDM6B EP300 FAM193A UBAP2 POM121 NFAT5 ATXN2L SLC7A1 CCNK EPC2 RBBP6 OTUD4 KMT2B TRIB1 BRD4 DOT1L PHF8 UBR4 PPRC1 MED13 BRD2
FNBP4 SAMD4B BRAF ADAM17 EIF5 SRCAP BRD1 JARID2 CNOT3 MED1 SCAF4 OSBP ATXN1L HIVEP3 MYSM1 RYBP ZBTB43 HCFC1 U2SURP CHERP SETD1A CPSF7 POM121C CDK12 RP11-274B21.2
INO80 TOP1 SPTY2D1 TET3 MED12 EGR1 KMT2D TXLNG CRAMP1 MED13L PRRC2C PMS2P3 MBD6 KCNK5 SMURF1 LRIF1 SPEN SIK3 DDX21 RCOR1 TP53BP2 SFPQ ZC3H4 FBRS SIRT1
ZBTB21 ATF4 PRRC2A WIZ DENND4A KCND1 QRICH1 ERF GATAD2A KHDC4 SMG1P7 PLAGL2 CICP16 BAZ2A RP11-486B10.4 ISL2 SF1 U2AF2 MEF2D NPIPB5 HNRNPA1P68 KHSRP SEMA3F FOSL1 LATS2
AC009065.1 GARS1 ZBED4 KDM5C CBLL1 RP11-677N16.1 RP11-206L10.2 SMG1 KLF10 AL365181.1 SON ABC13-47488600E17.1 RPRD1B TAB2 SYF2P2 REXO1 MAFG PPP4R2 S1PR3 STK35 TMEM39A GPATCH8 ZC3H11A SP2 TMPRSS9
ZBTB40 CIC RP11-384K6.6 SUMO2P17 EP400 WBP11 TRIM33 SF3B4 HNRNPC DHX15 TATDN2P2 INO80D FBRSL1 ZBTB7A ADGRG3 SF3A1 AC021876.4 PPP1R15B NCR3LG1 RC3H1 CCDC59 SUPT6H PIGA LARP1B FGFRL1
TCERG1 CHD2 SEC24A PPP2R2A GTF2IP12 TAB3 REL PCF11 MAML1 TAF4 AC141586.5 TRA2B AL589743.1 WAC SRP72 SFSWAP GTPBP2 RNF44 EGR4 KBTBD2 CPEB4 ZNF841 DDX39B YTHDF3 SMIM43
FNDC3A MTATP6P1 FAM157A RGPD2 GP6 LCP2 KRR1 ATF1 RAB21 ANKRD18DP ATL2 ASXL2 TASOR2 TCF7L2 EGR3 PPAN-P2RY11 CCNT1 LIG4 CDH24 CTB-75G16.1 TAF4B RP3-342P20.2 HIVEP1 RUNX1 ZBTB2
SCMH1 ARK2N SEC16A MAPK6 RAVER1 PER2 DLX2 RP11-274B21.4 KANSL1 CHAC1 ATXN7 RP11-8H2.1 BTBD7 ASH1L DCP1A OLIG2 ADGRB1 ZNF24 ALG13 HNRNPA1P49 ZNF207 DUXAP9 ATP2B1 BAG3 TUT7
FNDC3B CNOT4 SETD1B RP11-392A14.9 HMGXB4 SLC9A8 RP11-96J15.1 PKD1P6 ADM2 TMEM88 KLHL15 SRRT NECAP1 PSPC1 MBD1 NAF1 PURB EIF2A OR7E94P YOD1 ZNF384 CHORDC1 LATS1 TBC1D22B SBDSP1
DDX3X PPP6R3 ZCCHC8 RBM27 IKZF5 ZNF697 RNMT HUWE1 KLF3P1 RP11-802O23.4 ZC3H18 NUP58 TAF1D PPP1R15A ZNF236 UBP1 TRAPPC10 RP1-315G1.1 ARL5B CBARP FBXL13 CHSY1 MCTP2 GTF2IP20 CDK13
USF3 B4GALT5 BCORL1 SLC12A6 ZFC3H1 ZNF621 BAZ1A CSRNP1 TAF1C ADGB DYRK1A RP11-488L18.4 SPDYE5 MAML2 AKAP17A MPZ DOCK5 CDC42EP3 PATL1 ARHGEF2 VGF ABL2 CWC25 KRR1P1
